# MP:0003898 abnormal QRS complex

Organism: Mus musculus
Source: Enrichr library MGI Mammalian Phenotype 2017
Set type: genes associated with a phenotype

Genes (27):
Cdipt Cyb5d2 Dntt Gaa Gja5 Ighmbp2 Irx3 Loxl1 Lrrc15 Mir1a-1 Moxd1 Nkx2-5 Notch4 Prom2 Rab5a Rap2b Rlbp1 Sapcd1 Scg2 Sdhb Sirpa Smad7 Smo Spop Stx16
Tbx3 ZNF226
